Organism: Danio rerio
Source: ZFIN single-gene phenotypes, by affected structure or process
Aspect: zebrafish anatomy

Genes whose perturbation gives this phenotype (3):
- ccdc57 (coiled-coil domain containing 57): (accumulation primitive meninx) ccdc57<ouc2034/ouc2034> ZDB-PUB-230303-42
- rnaset2 (ribonuclease T2): (increased volume) rnaset2<umc4/umc4> ZDB-PUB-110110-15
- sspo (SCO-spondin): (decreased fluid flow) sspo<dmh4/+> ZDB-PUB-200511-1

Phenotype: cerebral spinal fluid
Portion of organism substance that is a clear fluid that occupies the subarachnoid space and the ventricular system around and inside the brain.
Identifier: ZFA:0001626
Synonyms: CSF
Parent terms: is a portion of organism substance
